microRNA set: regulation of animal organ morphogenesis (GO:2000027)
Species: Homo sapiens
Database: miEAA, GO Annotations indirect mature

microRNAs (3):
- hsa-miR-484
- hsa-miR-744-5p
- hsa-miR-1180-3p
